double negative thymocyte 4, thymus
Homo sapiens, Human Reference Atlas ASCT+B tables

Located in: thymus subcapsular epithelium
Organ: thymus
References: Lavaert M, Liang KL, Vandamme N, Park JE, Roels J, Kowalczyk MS, Li B, Ashenberg O, Tabaka M, Dionne D, Tickle TL, Slyper M, Rozenblatt-Rosen O, Vandekerckhove B, Leclercq G, Regev A, Van Vlierberghe P, Guilliams M, Teichmann SA, Saeys Y, Taghon T. Integrated scRNA-Seq Identifies Human Postnatal Thymus Seeding Progenitors and Regulatory Dynamics of Differentiating Immature Thymocytes. Immunity. 2020 Jun 16;52(6):1088-1104.e6. doi: 10.1016/j.immuni.2020.03.019. Epub 2020 Apr 17. PMID: 32304633.; https://doi.org/10.1016/j.immuni.2020.03.019; https://doi.org/10.3389/fimmu.2019.00447.

Gene markers (10):
BCL11B, CD1A, CD3E, CD7, DNTT, GATA3, MME, PTCRA, RAG2, TCF7

Protein markers (3):
- CD1a+
- CD5+
- CD7+
